# photoreactive repair

Organism: Escherichia coli K-12
Source: Gene Ontology annotations
Aspect: biological process
Evidence codes: IDA direct assay; IEA electronic annotation; TAS traceable author statement

The repair of UV-induced T-T, C-T and C-C dimers by directly reversing the damage to restore the original pyrimidines.

Genes annotated directly (1):
- phr (deoxyribodipyrimidine photolyase): acts upstream of or within, IDA PMID:6325459; TAS PMID:8286340 | involved in, IEA

Identifier: GO:0000719
Parent terms: is a pyrimidine dimer repair
